# PODXL2

Organism: Homo sapiens
Source: Harmonizome dataset Pathway Commons Protein-Protein Interactions
Set type: interacting protein
Association: protein-protein associations from low-throughput or high-throughput protein-protein interaction data
Measurement: association by data aggregation

podocalyxin-like 2. This gene is a member of the CD34 family of cell surface transmembrane proteins, which are characterized by an N-terminal extracellular mucin domain, globular and stalk domains, a single pass transmembrane region, and a charged cytoplasmic tail. The encoded protein is a ligand for vascular selectins. [provided by RefSeq, Oct 2012] (NCBI Entrez Gene Database, 50512)

Genes (102):
A2M, ACP2, ADGRE5, ADNP, APMAP, ASAH1, ATP1B3, ATP6AP1, BSG, BTD, BTN2A1, CD109, CD276, CD36, CD44, CLN5, CLPTM1, CLU, COL5A1, COLGALT1, CRTAP, CTSD, DNASE2, DPP7, DSG1,
ECE1, EMC1, ERO1A, EYS, FBN1, FKBP10, FKBP9, FOLR1, GAA, GBA1, GLMP, GNS, GUSB, HEXA, HSPA13, HYOU1, IGF2R, ITGA3, ITGA5, ITGAV, ITGB1, L1CAM, LAMA5, LAMC1, LAMP1,
LAMP2, LGALS3BP, LNPEP, M6PR, MAN2B1, MARCKS, NCEH1, NCSTN, NOMO1, NPC1, NUP210, P3H1, P4HA1, P4HTM, PCYOX1, PIGR, PIGS, PIGT, PLA2G15, PLOD1, PLOD2, PLOD3, PLXNB2, POFUT4, PPT1,
PSAP, SCARB1, SCARB2, SEL1L, SELL, SERPINA1, SETD3, SGSH, SIAE, SLC3A2, SSR1, STOM, STT3A, STT3B, SUMF1, SUN2, TFRC, TMX3, TPBG, TPP1, TREML2, TSPEAR, TUBB, TUBB4A, TXNDC15,
UBC, VPS37C

Link: http://www.ncbi.nlm.nih.gov/gene/50512
